Therapeutic Target Database, clinical trial target

Drugs by highest clinical status
Phase 2: EMZ701 (modulator); MEDI-546 (modulator); R-IFN-1a (modulator); Zadaxin/lamivudine (modulator)
Phase 1: Belerofon (modulator)
Discontinued in Phase 2: Omega interferon (modulator)
Discontinued in Phase 1: BLX-883 (modulator)
Investigative: Ceplene/Peg-Intron/Rebetol (modulator)

Function: Functions in general as heterodimer with IFNAR2. Type I interferon binding activates the JAK-STAT signaling cascade, and triggers tyrosine phosphorylation of a number of proteins including JAKs, TYK2, STAT proteins and the IFNR alpha- and beta-subunits themselves. Can form an active IFNB1 receptor by itself and activate a signaling cascade that does not involve activation of the JAK-STAT pathway. Component of the receptor for type I interferons, including interferons alpha, IFNB1 and IFNW1.
Class: Cytokine receptor
Synonyms: Type I interferon receptor 1; IFNalpha/beta receptor 1; IFNR1; IFNAR; IFN-alpha/beta receptor 1; IFN-R-1; Cytokine receptor family 2 member 1; Cytokine receptor classII member 1; Cytokine receptor class-II member 1; CRF21; CRF2-1
Gene: IFNAR1
Target: Interferon alpha/beta receptor 1 (IFNAR1)
